# Infertility

Organism: Homo sapiens
Source: DisGeNET, all sources
Class: Pathologic Function

Score 0.3 or more (5):
- LEPR (leptin receptor)
- PTGER2 (prostaglandin E receptor 2)
- KL (klotho)
- EHMT2 (euchromatic histone lysine methyltransferase 2)
- TTC19 (tetratricopeptide repeat domain 19)

Score 0.1 to 0.3 (110):
- ATM (ATM serine/threonine kinase)
- BRCA2 (BRCA2 DNA repair associated)
- ESR1 (estrogen receptor 1)
- LMNA (lamin A/C)
- AR (androgen receptor)
- BRDT (bromodomain testis associated)
- DNAH5 (dynein axonemal heavy chain 5)
- DNAH9 (dynein axonemal heavy chain 9)
- FSHB (follicle stimulating hormone subunit beta)
- DRC4 (dynein regulatory complex subunit 4)
- GLI2 (GLI family zinc finger 2)
- NR3C1 (nuclear receptor subfamily 3 group C member 1)
- HLA-DQA1 (major histocompatibility complex, class II, DQ alpha 1)
- HLA-DQB1 (major histocompatibility complex, class II, DQ beta 1)
- HSD17B3 (hydroxysteroid 17-beta dehydrogenase 3)
- SNHG14 (small nucleolar RNA host gene 14)
- NDN (necdin, MAGE family member)
- OTX2 (orthodenticle homeobox 2)
- PLIN1 (perilipin 1)
- POU1F1 (POU class 1 homeobox 1)
- PRLR (prolactin receptor)
- PROP1 (PROP paired-like homeobox 1)
- RPGR (retinitis pigmentosa GTPase regulator)
- SNRPN (small nuclear ribonucleoprotein polypeptide N)
- SOX3 (SRY-box transcription factor 3)
- SPAG1 (sperm associated antigen 1)
- MKRN3 (makorin ring finger protein 3)
- ZP3 (zona pellucida glycoprotein 3)
- OFD1 (OFD1 centriole and centriolar satellite protein)
- DNAH11 (dynein axonemal heavy chain 11)
- HESX1 (HESX homeobox 1)
- HERC2 (HECT and RLD domain containing E3 ubiquitin protein ligase 2)
- USP8 (ubiquitin specific peptidase 8)
- H6PD (hexose-6-phosphate dehydrogenase/glucose 1-dehydrogenase)
- IFT140 (intraflagellar transport 140)
- MKRN3-AS1 (MKRN3 antisense RNA 1)
- ADGRG2 (adhesion G protein-coupled receptor G2)
- ZMPSTE24 (zinc metallopeptidase STE24)
- STUB1 (STIP1 homology and U-box containing protein 1)
- CCNO (cyclin O)
- ZP1 (zona pellucida glycoprotein 1)
- DNAAF11 (dynein axonemal assembly factor 11)
- NPAP1 (nuclear pore associated protein 1)
- DNAH1 (dynein axonemal heavy chain 1)
- DNAI1 (dynein axonemal intermediate chain 1)
- STK36 (serine/threonine kinase 36)
- DHH (desert hedgehog signaling molecule)
- NME8 (NME/NM23 family member 8)
- ZMYND10 (zinc finger MYND-type containing 10)
- RNF216 (ring finger protein 216)
- MAGEL2 (MAGE family member L2)
- HYDIN (HYDIN axonemal central pair apparatus protein)
- DNAAF5 (dynein axonemal assembly factor 5)
- CCDC40 (coiled-coil domain 40 molecular ruler complex subunit)
- ODAD2 (outer dynein arm docking complex subunit 2)
- DNAAF2 (dynein axonemal assembly factor 2)
- CFAP44 (cilia and flagella associated protein 44)
- TEX14 (testis expressed 14, intercellular bridge forming factor)
- CFAP298 (cilia and flagella associated protein 298)
- GBA2 (glucosylceramidase beta 2)
- CDH23 (cadherin related 23)
- DNAI2 (dynein axonemal intermediate chain 2)
- CFAP43 (cilia and flagella associated protein 43)
- TSGA10 (testis specific 10)
- ODAD4 (outer dynein arm docking complex subunit 4)
- DNAL1 (dynein axonemal light chain 1)
- RSPH3 (radial spoke head 3)
- SPATA16 (spermatogenesis associated 16)
- QRICH2 (glutamine rich 2)
- CEP19 (centrosomal protein 19)
- CFAP300 (cilia and flagella associated protein 300)
- DRC2 (dynein regulatory complex subunit 2)
- RSPH1 (radial spoke head component 1)
- PLCZ1 (phospholipase C zeta 1)
- LHX4 (LIM homeobox 4)
- DRC1 (dynein regulatory complex subunit 1)
- ODAD1 (outer dynein arm docking complex subunit 1)
- LRRC56 (leucine rich repeat containing 56)
- ODAD3 (outer dynein arm docking complex subunit 3)
- SLC26A8 (solute carrier family 26 member 8)
- AK7 (adenylate kinase 7)
- DNAAF1 (dynein axonemal assembly factor 1)
- SEPTIN12 (septin 12)
- DNAAF6 (dynein axonemal assembly factor 6)
- SUN5 (Sad1 and UNC84 domain containing 5)
- CFAP251 (cilia and flagella associated protein 251)
- PWAR1 (Prader Willi/Angelman region RNA 1)
- HJV (hemojuvelin BMP co-receptor)
- MEI1 (meiotic double-stranded break formation protein 1)
- DNAAF4 (dynein axonemal assembly factor 4)
- PATL2 (PAT1 homolog 2)
- RSPH9 (radial spoke head component 9)
- GAS2L2 (growth arrest specific 2 like 2)
- MEIOB (meiosis specific with OB-fold)
- NPHP4 (nephrocystin 4)
- KLHL10 (kelch like family member 10)
- SNORD115-1 (small nucleolar RNA, C/D box 115-1)
- CCDC39 (coiled-coil domain 39 molecular ruler complex subunit)
- NANOS1 (nanos C2HC-type zinc finger 1)
- MCIDAS (multiciliate differentiation and DNA synthesis associated cell cycle protein)
- RSPH4A (radial spoke head component 4A)
- DNAAF3 (dynein axonemal assembly factor 3)
- PADI6 (peptidyl arginine deiminase 6)
- DNAJB13 (DnaJ heat shock protein family (Hsp40) member B13)
- DNAAF19 (dynein axonemal assembly factor 19)
- FSIP2 (fibrous sheath interacting protein 2)
- SOHLH1 (spermatogenesis and oogenesis specific basic helix-loop-helix 1)
- WEE2 (WEE2 oocyte meiosis inhibiting kinase)
- PWRN1 (Prader-Willi region non-protein coding RNA 1)
- SNORD116-1 (small nucleolar RNA, C/D box 116-1)

Score below 0.1, mostly text-mined (15):
MIF, C3, C5, C9, CYP17A1, GSTM1, CFI, IL1A, IL6ST, LEP, SRY, TRO, VEGFA, IL1R2, NLRP5

UMLS: C0021359
